Gene list: corneal disease
Species: Homo sapiens
Database: Harmonizome dataset GWASdb SNP-Disease Associations
Link: http://jjwanglab.org/gwasdb/gwasdb2/gwasdb2/go_trait/DOID:10124
Set type: disease
Association: gene-disease associations by manual GWAS curation
Measurement: genetic association by data aggregation from genome-wide association and other genetic association studies

Genes (92):
- LRRK1 (leucine rich repeat kinase 1)
- MTOR (mechanistic target of rapamycin kinase)
- LPAR1 (lysophosphatidic acid receptor 1)
- FNDC3B (fibronectin type III domain containing 3B)
- COL5A1 (collagen type V alpha 1 chain)
- ADAMTS6 (ADAM metallopeptidase with thrombospondin type 1 motif 6)
- PDGFRA (platelet derived growth factor receptor alpha)
- TMEM248 (transmembrane protein 248)
- CWC27 (CWC27 spliceosome associated cyclophilin)
- SMAD3 (SMAD family member 3)
- ARID5B (AT-rich interaction domain 5B)
- TMEM132C (transmembrane protein 132C)
- COL4A3 (collagen type IV alpha 3 chain)
- CHSY1 (chondroitin sulfate synthase 1)
- LINC00578 (long independently transcribed non-coding RNA 578)
- USP37 (ubiquitin specific peptidase 37)
- NR3C2 (nuclear receptor subfamily 3 group C member 2)
- SOX5 (SRY-box transcription factor 5)
- PTPRD (protein tyrosine phosphatase receptor type D)
- ATP8A1 (ATPase phospholipid transporting 8A1)
- VAX2 (ventral anterior homeobox 2)
- LOC729173
- MTHFD1L (methylenetetrahydrofolate dehydrogenase (NADP+ dependent) 1 like)
- MACROD2 (mono-ADP ribosylhydrolase 2)
- TCF4 (transcription factor 4)
- DNAH5 (dynein axonemal heavy chain 5)
- UBXN4 (UBX domain protein 4)
- AKAP13 (A-kinase anchoring protein 13)
- TTLL4 (tubulin tyrosine ligase like 4)
- MAML2 (mastermind like transcriptional coactivator 2)
- SMPDL3B (sphingomyelin phosphodiesterase acid like 3B)
- BICC1 (BicC family RNA binding protein 1)
- CS (citrate synthase)
- CDH1 (cadherin 1)
- KCTD7 (potassium channel tetramerization domain containing 7)
- LMO7 (LIM domain 7)
- PPP3CA (protein phosphatase 3 catalytic subunit alpha)
- SLC8A3 (solute carrier family 8 member A3)
- ADORA3 (adenosine A3 receptor)
- LOC400655
- KCNE3 (potassium voltage-gated channel subfamily E regulatory subunit 3)
- WIPF3 (WAS/WASL interacting protein family member 3)
- SUCLG2 (succinate-CoA ligase GDP-forming subunit beta)
- CLEC12B (C-type lectin domain family 12 member B)
- EIF2AK4 (eukaryotic translation initiation factor 2 alpha kinase 4)
- NUB1 (negative regulator of ubiquitin like proteins 1)
- STAT6 (signal transducer and activator of transcription 6)
- STK32B (serine/threonine kinase 32B)
- THSD7B (thrombospondin type 1 domain containing 7B)
- GABRG3 (gamma-aminobutyric acid type A receptor subunit gamma3)
- USP53 (ubiquitin specific peptidase 53)
- PAN2 (poly(A) specific ribonuclease subunit PAN2)
- SETBP1 (SET binding protein 1)
- NCAM2 (neural cell adhesion molecule 2)
- LRP1B (LDL receptor related protein 1B)
- METTL4 (methyltransferase 4, N6-adenosine)
- ABCC4 (ATP binding cassette subfamily C member 4 (PEL blood group))
- PARVG (parvin gamma)
- BSX (brain specific homeobox)
- ADISSP (adipose secreted signaling protein)
- SCNN1A (sodium channel epithelial 1 subunit alpha)
- LOC100505718
- ELP3 (elongator acetyltransferase complex subunit 3)
- ADAM23 (ADAM metallopeptidase domain 23)
- WDR64 (WD repeat domain 64)
- CHURC1 (churchill domain containing 1)
- ABCC9 (ATP binding cassette subfamily C member 9)
- LRRC4C (leucine rich repeat containing 4C)
- TRIM58 (tripartite motif containing 58)
- GLIS1 (GLIS family zinc finger 1)
- HYDIN (HYDIN axonemal central pair apparatus protein)
- PCNT (pericentrin)
- RANBP9 (RAN binding protein 9)
- LRRTM1 (leucine rich repeat transmembrane neuronal 1)
- PDE1A (phosphodiesterase 1A)
- CDH11 (cadherin 11)
- WDFY2 (WD repeat and FYVE domain containing 2)
- LOC100506532 (uncharacterized LOC100506532)
- TIMP3 (TIMP metallopeptidase inhibitor 3)
- KDM4C (lysine demethylase 4C)
- COL8A2 (collagen type VIII alpha 2 chain)
- ADPRS (ADP-ribosylserine hydrolase)
- AKAP6 (A-kinase anchoring protein 6)
- IDO2 (indoleamine 2,3-dioxygenase 2)
- FAM53B (family with sequence similarity 53 member B)
- TRAPPC3 (trafficking protein particle complex subunit 3)
- ABRAXAS2 (abraxas 2, BRISC complex subunit)
- PTPRG (protein tyrosine phosphatase receptor type G)
- LINC00290 (long independently transcribed non-coding RNA 290)
- RASGRF2 (Ras protein specific guanine nucleotide releasing factor 2)
- SDK1 (sidekick cell adhesion molecule 1)
- PIAS2 (protein inhibitor of activated STAT 2)
